# kinetochore

Organism: Drosophila melanogaster
Source: Gene Ontology annotations
Aspect: cellular component
Evidence codes: IBA biological aspect of ancestor; IDA direct assay; IEA electronic annotation; ISS sequence or structural similarity; NAS non-traceable author statement; TAS traceable author statement

A multisubunit complex that is located at the centromeric region of DNA and provides an attachment point for the spindle microtubules.

Genes annotated directly (40):
- DCTN1-p150 (Dynactin 1, p150 subunit): colocalizes with, IDA PMID:16107559 | is active in, IBA | located in, IDA PMID:17046997
- cal1 (chromosome alignment defect 1): located in, IDA PMID:17412918
- Kmn2 (kinetochore Mis12-Ndc80 network component 2): located in, IDA PMID:17333235
- aust (australin): located in, IDA PMID:18268101
- CLIP-190 (Cytoplasmic linker protein 190): located in, IDA PMID:16105886
- aurB (aurora B): is active in, IBA | located in, IDA PMID:21865602; IEA
- Mis12 (Mis12): located in, IDA PMID:17333235; IDA PMID:17412918; IDA PMID:17534428; IDA PMID:20980244; 1 more
- Mad1 (Mitotic arrest-deficient 1): is active in, IBA | located in, IDA PMID:21511728; IDA PMID:31913420
- Lis-1 (Lissencephaly-1): colocalizes with, IDA PMID:16107559 | is active in, IBA | located in, IDA PMID:22764052
- mad2 (mad2): is active in, IBA | located in, IDA PMID:15075237; IDA PMID:15886105; IDA PMID:17576797; IDA PMID:18562695; 2 more
- Spc25 (Spc25): located in, IDA PMID:17333235; IDA PMID:17412918; IDA PMID:17534428
- Mps1 (Monopolar spindle 1): is active in, IBA | located in, IDA PMID:22553353
- Nnf1a (Nnf1a): located in, IDA PMID:17333235; IDA PMID:17534428; NAS PMID:26911623; ISS PMID:17534428
- cid (centromere identifier): is active in, IBA | located in, IDA PMID:17333235; IDA PMID:20862486
- Bub1 (Bub1 kinase): is active in, IBA | located in, IEA
- Bub3 (Bub3): is active in, IBA | located in, IDA PMID:15075237; IDA PMID:17333235; IDA PMID:9914369; IEA
- Incenp (Inner centromere protein): is active in, IBA | located in, IDA PMID:21865602
- Klp67A (Kinesin-like protein at 67A): located in, IDA PMID:15958489; IDA PMID:20144994; IDA PMID:20814910
- Nnf1b (Nnf1b): located in, IDA PMID:17333235; IDA PMID:17534428; NAS PMID:26911623; ISS PMID:17534428
- polo (polo): is active in, IBA | located in, IDA PMID:15572022; IDA PMID:17046997; IDA PMID:18798690; IDA PMID:18832073
- Sgt1 (suppressor-of-G2-allele-of-skp1): located in, IDA PMID:19131964
- Dhc64C (Dynein heavy chain 64C): located in, IDA PMID:17576797; IEA
- Nuf2 (Nuf2): located in, IDA PMID:17333235; IDA PMID:17412918; IDA PMID:17534428; IDA PMID:20980244; 1 more
- nsl1 (non-specific lethal 1): located in, NAS PMID:26911623
- yem (yemanuclein): located in, IDA PMID:21080953
- rod (rough deal): located in, IDA PMID:10523511; IDA PMID:11590237; IDA PMID:12686595; IDA PMID:14711415; 3 more
- Zw10 (Zeste-white 10): located in, IDA PMID:11590237; IDA PMID:12686595; IDA PMID:22685323
- cmet (CENP-meta): located in, IDA PMID:10893249
- fzy (fizzy): located in, IDA PMID:12082076
- Kebab (Kinetochore and EB1 associated basic protein): located in, IDA PMID:21912673
- Cenp-C (Centromeric protein-C): located in, IDA PMID:17333235; IDA PMID:17412918; IDA PMID:20862486
- Zwilch (zwilch): located in, IDA PMID:12686595; IDA PMID:22685323
- Kmn1 (kinetochore Mis12-Ndc80 network component 1): located in, IDA PMID:17333235; IDA PMID:17534428; IDA PMID:20980244; ISS PMID:17534428
- Ndc80 (Ndc80): located in, IDA PMID:17333235; IDA PMID:17412918; IDA PMID:17534428; IEA
- Det (Deterin): is active in, IBA | located in, IDA PMID:21865602
- nudE (nudE): is active in, IBA | located in, IDA PMID:19417004
- chb (chromosome bows): is active in, IBA | located in, IDA PMID:17412918; IDA PMID:23520495
- borr (borealin-related): located in, IDA PMID:18268101
- Spindly (spindly): located in, IDA PMID:17576797; TAS PMID:19468067
- BubR1 (Bub1-related kinase): is active in, IBA | located in, IDA PMID:15075237; IDA PMID:15886105; IDA PMID:16105886; IDA PMID:17046997; 1 more

Genes annotated directly: is active in, IBA (7):
aurA CG10053 CG42399 Dred His3.3A His3.3B msps

Shown not to apply (1):
- Mgtor (Megator): located in, IDA PMID:19273613

Complexes and other annotated entities (3):
- Kinetochore MIS12 complex, Nnf1a variant: located in, NAS PMID:26911623
- Kinetochore MIS12 complex, Nnf1b variant: located in, NAS PMID:26911623
- RZZ complex: located in, IDA PMID:12686595

Further genes annotated to more specific terms (3):
- lwr (lesswright)
- Spc105R (Spc105-related)
- Sumo (Small ubiquitin like modifier)

Identifier: GO:0000776
Synonyms: condensed chromosome kinetochore; condensed nuclear chromosome kinetochore
Parent terms: is a intracellular membraneless organelle; is a supramolecular complex; part of condensed chromosome, centromeric region
Child terms with annotated genes: inner kinetochore (1); outer kinetochore (14); RZZ complex (3)
